Organism: Homo sapiens
Source: Probes & Drugs

Targets (4):
- RYR1 (ryanodine receptor 1): biochemical pActivity 9.22
- AKT1 (AKT serine/threonine kinase 1): biochemical pActivity 9.4
- RPS6KA1 (ribosomal protein S6 kinase A1): biochemical pActivity 8.85
- RPS6KA3 (ribosomal protein S6 kinase A3): biochemical pActivity 9.8

Compound: TAS0612
